Organism: Homo sapiens
Source: GenCC gene-disease validity submissions

Genes (1):
- GNPAT (glyceronephosphate O-acyltransferase): strong (autosomal recessive, Labcorp Genetics (formerly Invitae)) PMID:9536089 PMID:11152660; definitive (autosomal recessive, G2P) PMID:1405476 PMID:9536089; strong (autosomal recessive, PanelApp Australia) PMID:9536089 PMID:11152660

Disease: rhizomelic chondrodysplasia punctata type 2
Identifier: MONDO:0009112
